Organism: Mus musculus
Source: Alliance of Genome Resources curated wild-type expression
Aspect: anatomical structure

Genes expressed here (27):
- Aldh1a3 (aldehyde dehydrogenase family 1, subfamily A3): (TS22, RT-PCR) PMID:27025388
- Tbx6 (T-box 6): (TS17, RT-PCR) PMID:20129917
- Aldh1a2 (aldehyde dehydrogenase family 1, subfamily A2): (TS21, immunohistochemistry) PMID:18028902
- Ncor1 (nuclear receptor co-repressor 1): (TS17, western) PMID:20129917
- Tbx15 (T-box 15): (TS17, RNA in situ) PMID:20129917; (TS17, RT-PCR) PMID:20129917
- Cdk13 (cyclin dependent kinase 13): (TS20, knock-in reporter) PMID:39556044
- Ar (androgen receptor): (TS26, immunohistochemistry) PMID:11735006
- Sox10 (SRY (sex determining region Y)-box 10): (TS17, immunohistochemistry) PMID:25989220; (TS19, immunohistochemistry) PMID:25989220
- Th (tyrosine hydroxylase): (TS20, immunohistochemistry) PMID:25989220; (TS19, immunohistochemistry) PMID:25989220
- Tgfbi (transforming growth factor, beta induced): (TS22, RT-PCR) PMID:27025388
- Tbx1 (T-box 1): (TS17, RT-PCR) PMID:20129917
- Hoxc8 (homeobox C8): (TS22, RT-PCR) PMID:27025388
- Egr1 (early growth response 1): (TS19, RNA in situ) PMID:7609158
- Mga (MAX gene associated): (TS17, RT-PCR) PMID:20129917
- Tbx2 (T-box 2): (TS17, RT-PCR) PMID:20129917
- Adam19 (ADAM metallopeptidase domain 19): (TS22, RT-PCR) PMID:27025388
- Ptpn13 (protein tyrosine phosphatase, non-receptor type 13): (TS22, RT-PCR) PMID:27025388
- Fzd2 (frizzled class receptor 2): (TS22, RT-PCR) PMID:27025388
- Wt1 (WT1 transcription factor): (TS19, RNA in situ) PMID:7609158
- Tbx4 (T-box 4): (TS17, RT-PCR) PMID:20129917
- Tbx5 (T-box 5): (TS17, RT-PCR) PMID:20129917
- Pitx2 (paired-like homeodomain transcription factor 2): (TS17, western) PMID:20129917
- Hdac1 (histone deacetylase 1): (TS17, western) PMID:20129917
- Cartpt (CART prepropeptide): (TS20, immunohistochemistry) PMID:25989220; (TS19, immunohistochemistry) PMID:25989220
- Hdac3 (histone deacetylase 3): (TS17, western) PMID:20129917
- Prkd1 (protein kinase D1): (TS22, RT-PCR) PMID:27025388
- Hap1 (huntingtin-associated protein 1): (TS23, northern) PMID:10713390

Further genes annotated to more specific terms (263):
Axin2 Trpc5 Orai1 Penk Ikzf5 Hes6 Ube2j1 Pitx1 Atp6v0a4 Rufy3 Il7 Runx1 Zbtb5 Adcyap1r1 Notch1 Ccl25 Lrch2 Dpt Synm Ap4e1 Rasd1 Coro1a Ren1 Tmub2 Abca3
Mpzl1 Tmem119 Tatdn2 Ano1 Dpm3 Adhfe1 Alb Nup62 Cyp7b1 Adgre1 Trpc6 Adam8 Arih2 Srsf11 Prg3 Thbd Igfbp7 Cavin3 Lrrfip1 Ace Ch25h Fth1 Wbp1l Ncoa1 Art5
Cntf Ranbp2 Flt4 Egln3 Tmem184b Ryr1 Lama4 Aph1a Lyve1 Ncoa5 Sst Notch3 Tpm2 Dnase1l2 Acvr1 Cldn12 Runx2 Chrng Tnfsf10 Npsr1 D1Pas1 Nkx2-3 Nrk Socs1 Ccl21b
Cul1 Abcf1 Bmi1 Ypel3 Ccl9 Nr1h3 Tyms Hacd1 Tead4 Ube2e2 Ccnt2 Gata3 Stc1 Cxcl12 Pdpn Zfp354c Smim8 Trim59 Dgkq Ell Nudt14 Fndc5 Acta2 Cdkn1a Ahr
Vgll3 Madcam1 Ccl22 Ephb2 Dgkb Apln Fgf7 Rrm1 Il6ra Hbb-bh2 Zzef1 Lef1 Sik1 Thbs1 Ube3c Ube2g1 Ddrgk1 Pax7 Frmd4b Ccl5 Pigq Map3k8 Vps39 Inf2 Pum2
Rbp4 Vti1a P2ry13 Zfp663 Notch2 Pax1 Rabl6 Kif2c Epha3 Ift43 Por Cdk9 Siglec1 Prelp Reg2 Nfil3 Ryr3 Slc45a3 Arhgef15 Rtl1 Pom121 Ccl21a Evi2b Sgpl1 Pcdh18
Tnpo2 Ptma Ghr Hsd3b Ptk7 Tnnt3 Tmem14c Galp Cyp26a1 Ndrg2 Arhgap36 Rln1 Tdrp Gpx1 Pygm Mettl28 Oxtr F13a1 Cdkn1c Uts2 C9orf72 Arf1 Ptpn14 Ikzf3 Zfyve21
Ntn1 Pthlh Fap Ctnna2 Actg1 Arap1 Gal Inpp5e Hbq1a Samd9l Klf9 Nin Zcchc12 Ccl17 Fzd4 Ppp4r2 Zfp871 Cyp11a1 Clspn Aldoa Gna13 Lta Elmo3 Tgm3 Prox1
Magel2 Edn2 Izumo1r Afap1l2 Slc2a2 Mstn Tpm1 Atp13a2 Fam20a Prkaca Tead3 Galnt17 Lum Caskin2 Ldb3 Osmr Ca13 Phpt1 C1qtnf7 Cd3e Ccl21c Amigo3 Etfbkmt Fibin Ccl19
Cntfr Emg1 Dbn1 Gpr20 Fhl1 Amer1 Rln3 Nsrp1 Casc3 Snai2 Dctn2 Cck Ptprc Rnf10 Plp1 Slc39a5 AI837181 Erf Fdx1 Mat2a Htra1 Prkab1 Prr15l Septin5 Zhx3
Ddx39a Acsl5 Parp11 Ccr6 Bcl7b Lamtor1 Sacm1l Psmf1 Bacc1 Nmral1 Nxn Il33 Adra2a

Structure: abdominal segment of trunk
Identifier: EMAPA:35104
Parent terms: part of trunk
Child terms with annotated genes: abdomen (68); pelvic region of trunk (16); abdominal lymph node (183); perineum (2); abdominal segment blood vessel (1); abdominal segment muscle (2); abdominal segment skin (6)
